# lipid droplet (GO:0005811)

Organism: Caenorhabditis elegans
Source: WormEnrichr library GO Cellular Component GeneRIF
Set type: genes linked to the term through PubMed papers that mention both

Genes (20):
- acs-4 (long-chain-fatty-acid--CoA ligase)
- asm-3 (Putative sphingomyelin phosphodiesterase asm-3;Sphingomyelin phosphodiesterase)
- atgl-1 (PNPLA domain-containing protein;Patatin-like phospholipase domain-containing protein atgl-1)
- bec-1 (Beclin homolog)
- C30F12.4 (LITAF domain-containing protein)
- ccz-1 (Vacuolar fusion protein CCZ1 homolog)
- cpl-1 (Cathepsin L-like)
- daf-12 (Nuclear hormone receptor HR3;Nuclear hormone receptor family member daf-12)
- dhs-3 (Protein dhs-3)
- fitm-2 (Acyl-coenzyme A diphosphatase FITM2)
- haf-4 (ABC-type antigen peptide transporter)
- haf-9 (ABC-type antigen peptide transporter)
- hpo-19 (NADH-cytochrome b5 reductase)
- klf-3 (Kruppel-like factor 3)
- lid-1 (AB hydrolase-1 domain-containing protein;Abhydrolase domain-containing protein lid-1)
- pmt-1 (Phosphoethanolamine N-methyltransferase 1)
- sams-1 (putative S-adenosylmethionine synthase 1)
- sbp-1 (Processed sterol regulatory element binding protein sbp-1)
- spin-1 (Major facilitator superfamily (MFS) profile domain-containing protein)
- unc-43 (Calcium/calmodulin-dependent protein kinase II association-domain domain-containing protein;Calcium/calmodulin-dependent protein kinase type II)
